Gene set: PMC10934115__F1
Species: Homo sapiens
Database: Harmonizome dataset PFOCR Pathway Figure Associations 2024
Description: Genome-wide DNA methylation profiling identifies hypermethylated genes that are linked to regulation of multiple oncogenic signaling pathways in response to resveratrol (RSV) in breast cancer cells (Pathway Figure Optical Character Recognition, )
Study: PMC10934115
Link: https://pfocr.wikipathways.org/figures/PMC10934115__F1.html
Set type: pathway
Association: protein-pathway associations extracted from figures in published literature
Measurement: association by literature curation

Genes (15):
- AKT3 (AKT serine/threonine kinase 3)
- WNT16 (Wnt family member 16)
- AKT1 (AKT serine/threonine kinase 1)
- PTCH1 (patched 1)
- MTOR (mechanistic target of rapamycin kinase)
- WNT6 (Wnt family member 6)
- MAML2 (mastermind like transcriptional coactivator 2)
- KRAS (KRas proto-oncogene, GTPase)
- WNT4 (Wnt family member 4)
- PRKCB (protein kinase C beta)
- PITX2 (paired like homeodomain 2)
- PLCG2 (phospholipase C gamma 2)
- PRKCA (protein kinase C alpha)
- RPS6KA2 (ribosomal protein S6 kinase A2)
- PTCHD1 (patched domain containing 1)
